Organism: Xenopus tropicalis
Source: Gene Ontology annotations
Aspect: biological process
Evidence codes: IBA biological aspect of ancestor

Genes annotated directly (1):
- slc38a5 (solute carrier family 38 member 5): involved in, IBA

GO term: L-histidine transmembrane transport
The directed movement of L-histidine across a membrane.
Identifier: GO:0089709
Parent terms: is a aromatic amino acid transport; is a azole transmembrane transport; is a L-alpha-amino acid transmembrane transport
